# regionalization

Organism: Danio rerio
Source: ZFIN single-gene phenotypes, by affected structure or process
Aspect: biological process
Further genes annotated only to more specific terms: 641

The pattern specification process that results in the subdivision of an axis or axes in space to define an area or volume in which specific patterns of cell differentiation will take place or in which cells interpret a specific environment.

Genes whose perturbation gives this phenotype (2):
- hnf1ba (HNF1 homeobox Ba): (disrupted) hnf1ba<hi2169Tg/hi2169Tg> ZDB-PUB-080722-19
- admp (anti-dorsalizing morphogenic protein): (disrupted) WT + MO2-admp ZDB-PUB-011217-13

Identifier: GO:0003002
Parent terms: is a pattern specification process
Child terms with annotated genes: tripartite regional subdivision (1); periodic partitioning (1); anterior/posterior pattern specification (113); dorsal/ventral pattern formation (54); proximal/distal pattern formation (1); specification of animal organ identity (2); spinal cord patterning (6); neural tube patterning (31); midbrain-hindbrain boundary initiation (1); forebrain regionalization (4); segmentation (86); neural plate regionalization (5); left/right pattern formation (499)
